# GOBP_LEUKOCYTE_PROLIFERATION

Organism: Homo sapiens
Source: MSigDB 2026.2.Hs, GO biological process

leukocyte proliferation

Members (258):
ACE, AGER, AHR, AIF1, ANXA1, ARG1, ARG2, ATM, BAP1, BCL2, BMI1, BMP4, BST2, BTK, BTLA, BTN2A2, BTN3A1, CCDC88B, CCL19, CCL5, CCL8, CCR2, CD180, CD19, CD1D,
CD209, CD22, CD24, CD274, CD276, CD28, CD300A, CD320, CD38, CD3E, CD4, CD40, CD40LG, CD46, CD55, CD6, CD70, CD74, CD79A, CD81, CDKN2A, CEBPB, CHRNB2, CLC, CLCF1,
CLECL1, CLU, CR1, CR2, CRP, CRTAM, CSF1, CSF1R, CSF2, CSF2RA, CSF2RB, CTLA4, CTPS1, CX3CL1, DLG5, DOCK8, EBI3, ELF4, EMP2, ENPP3, EPHB2, EPO, F2RL1, FADD, FCGR2B,
FCGR3A, FCRL3, FGF10, FLT3, FLT3LG, FOXJ1, FOXP3, GAL, GAPT, GJA1, GLMN, GNRH1, GPNMB, GPR183, GREM1, GSTP1, HAVCR2, HELLS, HHEX, HHLA2, HLA-A, HLA-DMB, HLA-DPA1, HLA-DPB1, HLA-DRB1,
HLA-E, HLA-G, HMGB1, HSPD1, ICAM3, ICOSLG, IFNB1, IGF1, IGF2, IGFBP2, IGHE, IHH, IKZF3, IL10, IL12A, IL12B, IL12RB1, IL12RB2, IL13, IL15, IL18, IL1A, IL1B, IL2, IL21,
IL23A, IL23R, IL27, IL27RA, IL2RA, IL2RB, IL2RG, IL33, IL34, IL4, IL4I1, IL5, IL5RA, IL6, IL6ST, IL7, IRF1, IRS2, JAK2, KIT, LAPTM5, LEP, LGALS3, LGALS9, LGALS9B,
LGALS9C, LILRB1, LILRB2, LILRB4, LMBR1L, LST1, LYN, MAPK1, MAPK3, MAPK8IP1, MEF2C, MIF, MIR181B1, MIR181C, MIR185, MIR21, MIR30B, MNDA, MPL, MS4A1, MSN, MZB1, NCK1, NCK2, NCKAP1L,
NFATC2, NFKBIZ, NMB, NMBR, NPR3, NR5A2, OCSTAMP, PCYT1A, PDCD1LG2, PHF7, PIK3CG, PLA2G2A, PLA2G2D, PLA2G2F, PLA2G5, PNP, PPP3CA, PPP3CB, PRKAR1A, PRLR, PRNP, PTK2, PTPN11, PTPN22, PTPRC,
PYCARD, RAC2, RASAL3, RASGRP1, RC3H1, RIPK3, RIPOR2, SASH3, SCRIB, SDC4, SH3RF1, SHH, SLAMF1, SLC11A1, SLC4A2, SLC7A1, SOX11, SPN, TAC1, TACR1, TARM1, TCF3, TFRC, TGFBR2, TIRAP,
TLR9, TMEM131L, TMIGD2, TNFAIP3, TNFRSF13B, TNFRSF13C, TNFRSF14, TNFRSF1B, TNFRSF21, TNFRSF4, TNFSF13, TNFSF13B, TNFSF14, TNFSF18, TNFSF4, TNFSF8, TNFSF9, TRAF6, TREM2, TWSG1, TYK2, TYROBP, VAV1, VAV3, VCAM1,
VSIG4, VSIR, VTCN1, XCL1, ZBTB7B, ZNF335, ZP3, ZP4

Exact source: GO:0070661
